Organism: Rattus norvegicus
Source: miEAA, GO Annotations indirect mature

microRNAs (4):
- rno-miR-15b-5p
- rno-miR-1-3p
- rno-miR-16-5p
- rno-miR-34a-5p

microRNA set: pigment granule organization (GO:0048753)
